Organism: Drosophila melanogaster
Source: TransmiR v3, ChIP-seq

Level 1: binding at a predicted promoter (24):
dme-mir-10404 dme-mir-79 dme-mir-2493 dme-bantam dme-mir-998 dme-mir-967 dme-mir-4968 dme-mir-9c dme-mir-11 dme-mir-4943 dme-mir-305 dme-mir-9384 dme-mir-9388 dme-mir-275 dme-mir-4985 dme-mir-4978 dme-mir-306 dme-mir-282 dme-mir-4972 dme-mir-9385 dme-mir-2282 dme-mir-4955 dme-mir-4962 dme-mir-9b

Transcription factor: Tet (Ten-Eleven Translocation (TET) family protein)
